# developmental and epileptic encephalopathy 40

Organism: Caenorhabditis elegans
Source: Alliance of Genome Resources disease annotations
Evidence codes: IEA electronic annotation

A developmental and epileptic encephalopathy that has material basis in homozygous or compound heterozygous mutation in the GUF1 gene on chromosome 4p12.

Associated genes (1):
- ZK1236.1 (Translation factor GUF1 homolog, mitochondrial): implicated via orthology, IEA based on GUF1 (Hsa)

Identifier: DOID:0080427
Synonyms: DEE40; early infantile epileptic encephalopathy 40; EIEE40; GUF1-RELATED CONDITION
Parent terms: is a early infantile epileptic encephalopathy; is a autosomal recessive disease; is a developmental and epileptic encephalopathy
